cell cycle G1/S phase transition
Candida albicans SC5314, Gene Ontology annotations

The cell cycle process by which a cell in G1 phase commits to S phase.

Identifier: GO:0044843
Parent terms: is a cell cycle phase transition
Child terms with annotated genes: G1/S transition of mitotic cell cycle (13)
Aspect: biological process
Evidence codes: IEA electronic annotation

Genes annotated directly (1):
- SHA3 (putative serine/threonine protein kinase): acts upstream of or within, IEA

Further genes annotated to more specific terms (13):
CDC4, SWI6, SIT4, CDC7, CCN1, CLB4, CDC28, CLN3, SWI4, CLB2, PPH21, GRR1, MBP1
